Compound: DIHYDRALAZINE
Species: Homo sapiens
Database: DSigDB
Evidence: ChEMBL activity

Targets (1):
- EHMT2 (euchromatic histone lysine methyltransferase 2): Potency 25118.9 nM
